GO term: U1 snRNA 3'-end processing
Species: Saccharomyces cerevisiae S288C
Database: Gene Ontology annotations
Description: Any process involved in forming the mature 3' end of a U1 snRNA molecule.
Identifier: GO:0034473
Synonyms: U1 snRNA 3' end processing
Parent terms: is a snRNA 3'-end processing
Aspect: biological process
Evidence codes: IBA biological aspect of ancestor; IGI genetic interaction; IMP mutant phenotype

Genes annotated directly (6):
- RNT1 (ribonuclease III): involved in, IMP PMID:10508172
- RRP42 (exosome non-catalytic core subunit RRP42): involved in, IBA
- RRP43 (exosome non-catalytic core subunit RRP43): involved in, IBA
- RRP45 (exosome non-catalytic core subunit RRP45): involved in, IGI with RNT1 PMID:10508172; IMP PMID:10508172; IBA
- RRP6 (exosome nuclease subunit RRP6): involved in, IGI with RNT1 PMID:10508172; IMP PMID:10508172
- SKI6 (exosome non-catalytic core subunit SKI6): involved in, IGI with RNT1 PMID:10508172; IMP PMID:10508172
